# AICARDI-GOUTIERES SYNDROME 1

Organism: Homo sapiens
Source: Enrichr library DisGeNET
Set type: genes associated with a disease
Resource: https://www.disgenet.org

Genes (57):
ADAR, ATP4A, ATRIP, BBC3, BCL2, CASP3, CASP9, CBLIF, CCK, CCKBR, CCND1, CGAS, CLDN4, COL4A1, CSF2, CST7, CXCL8, CYP7A1, EGF, FMR1, FMR1-IT1, GAST, GHRH, HMGCR, IFIH1,
IFNA1, IFNA13, IFNB1, IGLON5, IL6, INPP5K, JAG1, LAMC2, MAP2K1, MIA, MME, NOTCH2, NOTCH3, NUP35, PLEKHM2, PTGS2, RASD1, RNASEH2A, RNASEH2B, RNASEH2C, SAMHD1, SERPINA1, SNW1, SPHKAP, STING1,
THOP1, TKTL1, TNF, TP53, TREX1, USP18, VEGFA
